Organism: Homo sapiens
Source: Harmonizome dataset Allen Brain Atlas Prenatal Human Brain Tissue Gene Expression Profiles
Set type: tissue
Association: gene-tissue associations by differential expression of gene across tissues
Measurement: gene expression by microarray

High expression (1351):
TRIQK POU2F2 ALKBH8 PRRG2 SARDH SPATA32 ZNF77 NRL CYP11B2 EIF2A AGXT PELI1 XPR1 LDAF1 TP53TG3 IL36R CHCHD1 IER5 CRLF3 DGCR2 G6PC1 CACNA1S ZNF732 VENTX GJB3
BAIAP2-DT CFAP97D1 ADAMTS8 GRIK5 SCD5 TMEM51-AS1 TGM7 ZNF529 AZU1 SSBP3 USPL1 ZFP57 USP6NL DLG4 FAM153B RBPJ STAG3L2 PLEKHN1 SOWAHB PCGF1 BIRC6 COG5 TSHZ3 OR51I2 GH2
DPY19L3 LMX1B OR6C76 VRK2 GABRR3 PCDHGC5 STT3B LGALSL ADCYAP1R1 C2CD3 CASP16P SOX15 EHMT1 WFDC10A ANO7 NDRG1 DUOX2 ZNF703 POLG2 ALS2 POGLUT1 LOC100129321 ZNF789 ST3GAL4 VMAC
ZNF766 PCK2 TRMT10C SYS1 SNX29P2 MIXL1 SOX5 CLCF1 SRGAP2C TMEM132A SCT URGCP ST7 SRP14P1 EME2 ALOX12B GHSR DIMT1 DPH7 NUTM2E GGA1 RRN3P3 SIGLEC9 CDC40 OPRD1
HR EDC4 PTDSS1 PIERCE2 OR10G4 OR10A6 ENTPD5 SSX2IP ADRB3 NCK2 SLCO1B1 OR2A12 ECHDC3 KRTAP15-1 ZNF782 DENND11 TMEM181 SLC5A5 LTN1 TNRC6A CLDN14 DUX4L3 OR14A16 ZDHHC22 BACE2
KLK12 TAS2R31 GPR12 TSKU HIGD1C ASAH1 SPRY3 LOC100128816 SCP2D1-AS1 CCDC166 DGKI GP6 UBXN2B TMEM59 RBM3 RAX2 TM6SF1 SLC35F2 GPR75 FAM153A LOC648987 MRPL40 ZNF567 NAB1 NFIB
ANKRD44 KCNK4 FLJ38379 CEBPE XCR1 LRG1 LYRM1 OPTC MUCL1 FOXN1 ARMH4 TBC1D17 PIK3C2B ZNF555 THNSL1 DOP1A SSU72L6 KLHDC10 ROCK2 PAK4 TMEM135 NKAIN1 KIAA0513 ARRB2 ZNF263
THEMIS2 CRYBB3 ZCCHC7 NYAP2 AGAP1 ZNF132 CARMIL3 PCDHGB5 VPS53 RUNX1T1 KCNK15 CCDC69 BCL11A KIAA1586 EEF1A1 RBPJP6 NPR2 FOXJ3 NKAPD1 PRICKLE2 C19orf67 POLR1E SNAI1 DYRK1B MTFP1
LGALS9B CABP1 AICDA INTS6 SKIDA1 KLK11 DDX46 ALG12 RGS6 TSLIG2 NLGN1 EXO5 RPLP2 HRH2 EDEM3 DTX2 SREBF2 NECAB1 GAS2L1P2 SIK1 ASH1L PPM1L EPOR SLC22A7 UBP1
ALX4 C16orf78 H1-8 LOC100130815 GH1 TEKT4P2 ZFP14 OR2A4 COX7B2 PPP1R27 LRATD2 IBA57 IL37 PRR3 FTSJ1 LOC646938 RPL9 SEC31A BBS12 TIGD2 NRROS ZNF793 LINC00668 UBE2DNL SPACA1
JADE1 RPL27 PLA2G4D NPY4R SPEM2 SATB1 MYO1D ATF2 KIAA1614 LCN9 RPL36A ADRA1A ZNF454 LINC00301 CHST15 SEH1L THADA EBI3 RPS25 CIMAP1A TMEM69 PRM2 SNHG1 ORMDL1 ZNF566
IL17REL RAPGEF1 RAB20 CLCNKA DPY19L2P2 OPRL1 ZNF623 TOMM22 TRIT1 ATP11B LCE1F PUM2 RUSC1 TMEM106B ST3GAL1 TEX14 CELA2B GALNT5 TMEM60 TIGAR GAFA1 NFX1 PHF7 PLA2G2D ZNF177
HAND1 RSPH6A ZNF467 TSNARE1 TMEM167B SLC35G5 NR4A3 AGAP2 ZNF250 FAN1 SNX11 TMEM80 ZNF138 OR51M1 SIRPG SLC17A7 CASQ2 TANC2 OR10G9 MEF2D EIF2S3 PCDHB12 ZNF616 LMAN1L TBKBP1
OR4A47 TRAPPC2 BICRAL PLA2G2E OPN4 TSHB UBOX5 TMEM31 OR5K4 ZNF274 RNF151 ZNF436-AS1 RNASE2CP ATF7IP2 G6PC2 IRGC BCL7A CDC73 NUDT13 TMEM145 RPL5 ZNF432 INTS10 KLK2 CLDN19
TGM3 ANKRD37 CSNK1A1 LINC00315 EPOP MYL4 SUN1 B3GNT2 JMY MLX UBAP1 THAP5 RPS15A TAF1C SHISA7 OSBPL6 SLC39A14 LBX2 PPP1R9B ZNF324 BCDIN3D ARHGAP27 CYTH1 CCDC97 TDO2
PRKAR2B ZNF628 TEX10 MRPL30 ATP13A3 BRF1 NOB1 KRTCAP3 MGLL PPP6C MUC12 SNHG12 MIR205HG DPPA5 GLCE DIS3L2 MTMR1 OR6V1 MYCN GFI1B DPH5 ZNF383 MBD1 DNAJB3P ATP2B2
AP5B1 WASF1 TLX1NB RLN3 POLR1B TMC4 ATF6B RPL13AP20 ACBD3 ZNF583 FBXO24 LCN15 MAP3K21 PRICKLE3 RARG CSTL1 ZNF689 SAYSD1 KCNA2 DRC5 BACH2 EIF3E RPS16 CCDC146 GRHL1
SLC29A2 CCDC83 PDE6G ANKRD49 ID2 MRPS35 PRSS16 IRF2BP1 DCST1 HSH2D WDR72 CALM2 SEMA6D RPL13P5 FAABTP SYT6 ARFGEF2 PRR15L RELA CNFN NAB2 UTP25 KRT74 RNGTT IGSF23
SLC45A2 CNNM4 WDPCP AFTPH ARL14EP TMEM170B COLCA1 TFDP1 LCLAT1 OR4D5 UNC45B TMEM63B AJM1 CD1E SIMC1 OR9G9 GDF7 KISS1 ALKBH2 SLC23A3 MYLIP TNRC18 KIF26A SOAT2 ADAM8
KLHL3 ARSJ PLGLB2 KLHL32 SOFU1 AVPR1A SIGLEC11 OR6N1 DIRAS1 TXNDC11 FARP2 DNAJB8 STEAP4 EIF4G1 LOC100129434 MYBPH OPN1LW REEP6 SH3GL2 ZNF460 INTS7 ARL17A SLC26A4-AS1 LRRC4 SLURP1
MED26 PAX5 MECP2 RNPS1 OR1N1 DAP3 LOC100132644 PHLPP2 PHACTR1 RNF187 SLC45A3 MIRLET7BHG AP1G2 SFTPA1 ZNHIT2 SNHG8 HDHD3 SPNS1 OXSM CCR9 TPTE2P6 SYNGR2 BSPH1 SLC13A3 FHL2
PTPRU ICA1L NRG4 ZNF382 RPL7 MAPK8IP3 CDH3 ZNF682 DAP OR6C65 PINX1 F9 CCDC85A CTAGE1 SPI1 PBX1 OR52N5 FLAD1 KCNT1 DUOXA2 HAP1 CTRL QRSL1 LOC643630 MTFMT
ZSCAN26 PIK3R5 ZNF282 OTOA LOC440570 ZBTB49 MIOS DNAJB13 POLR1D OR6K6 HOXC11 KRTAP21-1 EPB41L4A-AS1 OGDH DUSP9 DUSP29 KMT2D REG3G CASZ1 RPS29 MYO5BP2 CYP2U1 HEYL CACNA1I ZC3H10
ZNF879 KRT23 TMEM150B MCHR2 OR52B6 LINC00313 SSR2 PRKACB ZNF585B ALOX12P2 NKAPL DGKQ ACIN1 SPINK4 PRR14L ATP5PB NLRP1 CAPN10 KBTBD13 ZFAS1 KCNJ4 TIMM29 ZNF205 EML1 SPMIP3
UCA1 IER5L ITIH1 ABL2 SIGIRR INKA1 NLRP2 TBC1D20 SCGB2B2 KCND1 MRPL48 ZNF142 SBK1 MAGEA12 CGB5 ANKRD33B KDM6A EPB41L4A PCDHA9 AEBP2 FBRS LEUTX FLCN HPS6 NKX6-3
ADGRB2 IGHG4 SLC5A11 AKAP7 RUNX1-IT1 ZNF175 FPR3 PLBD2 EFNA5 HM13 ABHD6 ZBTB2 TLX1 UTP11 FGF18 ZFP1 TEKT4 PRDM15 CNPPD1 FEZF2 SLC4A8 MOS LCN6 BAZ1B DHPS
LIMCH1 PLEKHA3 CDK20 KCNG4 MBD4 NUMBL OR8A1 LINC01114 TAT PRAC1 ZNF565 PAPPA2 RHOT2 DRAM2 PDZD2 RPL24 HCRTR1 SMR3A KHDC1L NPTX1 HIF1A CLUHP3 CRLF2 ABI3BP CUL2
NPFFR1 AP2A1 ADAMTS10 SRFBP1 PCGF2 BMP15 LINC01205 ZNF780A SDHAF4 KRTAP23-1 MON2 MOGAT3 MPP4 OR6W1P ZKSCAN8P1 CNOT10 RPS23 AMIGO3 FLJ23867 LTB4R2 REL TM2D1 SCGB2A2 SIRT4 GABRB3
CDH26 LOC100130856 IFNA4 GPR119 GAL3ST3 TXNIP KCTD12 MUC2 BFAR MIDEAS OSGIN1 SERPINA10 GPR22 OR5V1 WNT7B DBX1 FKBP7 WASHC5 KRTAP10-3 BHLHA15 CLEC1A TARBP1 ZNF354B TMPRSS13 FGF8
CEP135 VTA1 GANC PDP1 RMND5A MPC2 OR10K2 CYP4F2 FUT6 ADAMTSL5 ZNRF2 MTA2 ADTRP FLJ45079 NRBF2 NPAS2 NPR1 KLHL11 RAD51AP2 LOC100128361 TTTY13 SCNN1D FERRY3 HYLS1 FASTKD2
DCUN1D3 ITSN1 LOC100132977 RPL13AP17 TRAM1L1 ALDH8A1 LSM12 ZXDA VN1R10P RTCA C11orf96 GIPR UBE2G1 STH GNPNAT1 PCDHB10 ZNF341 SLX9P1 KLHDC2 ZNF687 PLIN4 POU5F1 SSBP2 IL34 KIR2DS4
OCA2 KRTAP4-1 ZNF826P ADGRG3 ANKZF1 KTI12 S100A5 OR7D4 KRTAP9-4 NTRK3 AMELY KLKB1 NR2C2AP OR2AE1 LOC393078 COL16A1 GHITM JMJD1C TRIP4 FAM151B LBX2-AS1 CAMK2G LOC284912 CES4A SLC22A13
FAM117B SNX16 MUC5AC NFAM1 ATF7IP KYAT1 TCF20 CRELD1 STPG4 KRTAP17-1 ZNF239 ZNF30 DOK3 HS3ST2 THPO GLIS2 FHIP2A KBTBD11 ABHD10 KRTAP27-1 ZNF833P PCBP1-AS1 UQCC4 RND1 PCID2
LNPEP LOC729915 GABRP PMPCB GIP ORM2 GPR150 TNFRSF8 BTN1A1 SLN SBK2 LOC619427 NIN SH2D7 DOC2GP NPEPPS ARIH2OS FASTKD1 LPL DENR POLR2K BAK1 CCT3 NPAT TRHR
OR10P1 SRPRB ZBTB48 OR10A5 SNRNP48 SASS6 ZKSCAN2 INTS15 ATP7A KPNA5 MON1B GGA2 ABI3 ARHGEF25 R3HDML GRIPAP1 LY6G6F HTR6 LINC01465 GUCA2A LOC100288315 SEZ6 CFHR1 MUC17 FLJ31715
CPSF2 PLCD3 PDS5B DOK6 PLGLB1 RSPH14 UNKL ZNF304 METTL24 LIG3 SMARCA4 DEFB136 SRGAP2 PCAT4 LOC100129852 MEP1A LOC389199 POMK KCNQ1OT1 SLC13A2 GFM2 SRPK1 LOC401052 GPR35 STKLD1
SNAI3 DRP2 LINC00852 PUS3 GPR37 EEF1A1P32 DIXDC1 UBE2O LTBP2 KLF13 RBM15 SNHG32 CCR3 GDF3 SRMS ADRB1 B3GALT2 LOC284441 BBS10 LY6G6C PPID SLC22A12 FCAR CLEC10A NEURL1B
LOC100132319 ACVR1B LOC220729 THG1L TBL3 CADPS2 GNB1L CDHR3 UPK3B ZNF213 CLRN2 SFXN4 LINC00602 CELSR3 CLDN12 SLC35E2B APOC3 POLR1H LOC100132304 TBC1D10B TPT1 AANAT PAX1 OR6T1 ZNF283
ZNF763 MAP2K7 ZPLD1 KLHL20 PRDM10 HLA-DOB ATG16L1 C1QTNF8 TMEM240 LOC400099 TNKS2 ZNF137P ACBD6 VIRMA YJU2B RNPS1P1 POLR3F CNNM1 ZNF148 TCL6 KALRN GABPB2 TOX NAAA FXYD6
LOXL3 PCDHGC3 DTD2 DEPDC5 ZBTB44 RPS9 EMILIN1 ANP32A-IT1 KLHL14 ZNF497 LOC645195 SUPT20HL1 ZMYM5 HSPA1L BCORP1 HS3ST4 CAMKK2 C19orf25 ADAMTS7P3 MLLT1 TXNL1 TERF2 CHD3 MYADM SSC5D
CHRNA2 NTN3 NDFIP1 FLJ40712 ZNF391 LINC00545 BRF2 ZNF416 ATP1A1 MED21 UBL4A UGT2A3 TRAPPC8 KIR3DL3 SLC26A7 PTK2 IL1RAPL1 HHLA1 CES3 LRIT1 LINC00260 OR2AG2 MFSD2B ARHGAP32 EMC10
PEX11G C9orf153 MFN1 FBXO10 PHOSPHO1 DNAJC14 BCL2L1 NUP42 BCL9 CABP4 DEFB123 TMBIM4 ANAPC5 GPR78 MRC2 ACSM2A PCNX3 LIN28A CAV3 MPG PGK2 ITPK1 ZNF821 TTTY6B HAND2
STX6 HAAO ABCA2 ANKRD34A BEST1 ZNF530 BET1L PNPLA5 MYO18A STIM2 PROK1 CELF5 IGBP1 ITGAM ABCC11 RASL10A KRT39 BCL2L13 OR51S1 OR13C4 LINC00207 POLR3A MYCNOS NAA11 GNL1
LOC100130093 TBX10 CPTP PODXL2 VCF2 PDCL3P4 CCDC186 KRABD2 COMMD2 TIAM2 ARID3A SLC36A3 ERICH4 KPNA6 PPM1F GAS2L1 KRTAP4-11 GPRC5A RNASE9 IFT80 C6orf15 OR6B3 MED17 CES5A KRTAP20-2
RBSN XAB2 ANGEL2 CACHD1 A1BG ATP1A4 ITGB3 ITIH6 LCOR TRIR WASHC4 NR1D1 TGIF2LY LOC644852 SPATA12 ZNF252P LMO7 CFAP97 LOC390760 RPL13A NSMAF PAK5 ATMIN SERINC5 DRD1
USP37 PELI2 SCN5A RMC1 PPP1R10 NEU1 BTBD1 OGT NMUR2 NFIX OR10G8 AGAP2-AS1 QDPR KRTAP19-5 NELFA SPOP BAALC-AS2 FAM90A1 NKX2-1 GFRAL RPSA GNA13 MRPS27 SHC1 SERBP1
YY1AP1 LMF2 HMGA1 FLJ36848 RHOD KRT71 MRGPRG-AS1 LRCH4 SLC9A2 MIR9-3HG COPS2 LINC00957 ERF ATG4A C1orf210 TACR1 GRINA KASH5 RAET1K DCD KCNK12 LOC728743 MX2 HOXB9 OGFR
TRPM3 ACKR5 PRR22 SFMBT2 MYO5B SPINK7 LOC727983 MAGEB2 CHST11 HOXA9 RP1L1 LOC338667 OLIG3 PHEX PRSS58 VIPAS39 COPS7B PDCD2 REV1 SPATA46 C1QTNF4 GFOD2 LRRC20 MYO1G PRRX1
MRPL10 B3GALT5-AS1 IFNA16 MRPL54 ZNF337 MGRN1 PDE12 SLC7A9 OR2T27 NKX1-2 ERC2-IT1 OR4D2 IRF2BPL CALM1 TDRD3 FGF4 ZNF260 LYG2 OR3A2 RBPJL ANKRD52 SPHK2 CPN2 PLCL2 MGC34800
NGF HLF EXOSC4 SPNS2 OR6K3 ZNF546 ADCK5 RRP15 CD37 SLC17A9 PRR25 CBLL1 AGPAT4-IT1 JOSD2 ADAMTSL4 HDHD5 CTDSPL2 RANBP6 RPL17 GMIP REP15 VTN TP53I11 LINC00896 ACTL8
ZNF154 TMEM236 GLIS1 OR2B11 CYP4Z2P WDR3 ZNF658 MEN1 AP4B1 LINC01556 RPS21 RPL26L1 TOR2A MRPL45 MGAT1 CLDN8 DMAC1 ITPRID1 DISP2 LINC00619 CAMKK1 EMX1 LRCH1 ZNF700 ARHGAP44
LOC283861 MBOAT2 RBP2 SNHG7 SLC2A6 DLG3 C9orf163 IPCEF1 VWA3A SLC7A6 FAM180A POTEA PFKFB1 SPATA31J1 JPH4 ATXN7L1 PAM16 HERPUD2 GPHB5 NAV2 SLIT1 BSND C1QTNF9 HAPLN2 SIRT6
TNIP1 FASN EED ST14 SLC6A17 SNHG29 HEXA-AS1 NPY6RP SLC5A10 SH3RF2 CBY2 RNF111 PTPRJ TM6SF2 LHFPL7 BCAR4 DKFZP586I1420 ESR2 MUC4 NDRG3 AKT3 DCHS1 RAD23A MRPL42P5 LRRC19
RSL1D1 ZNF569 NUP85 UIMC1 PEX10 RNF170 KRABD4 KCNK9 CEP170 FOXG1 ZNF398 LCN1 CCDC163 SLC38A1 TMEM40 XKR8 APOC4 C20orf181 ITGA11 RNF139 PTBP2 LOC401098 SOX30 SFT2D3 CFAP141
MAGEA1

Low expression (267):
VAT1L, TRAM2-AS1, MFSD11, IFIT2, TPST1, SETD9, PRMT6, TRAF3IP2-AS1, ACTN1, ARL4A, VEGFB, SPTLC2, NMB, RNASEL, FAM86B1, SYNM, TMCC3, SLC25A15, MTERF2, RTL5, SPRY1, PCDH20, CTSL3P, SNX22, NRP1,
PALS1, PCBD2, MAGEF1, KCNA5, PPCDC, STOX2, LPP, BHLHE40, PRAG1, SNCAIP, SYT17, DCAF17, SUOX, DPAGT1, MIMS2, MYOM1, TIRAP, SLC24A3, HSBP1, DNMBP, TIMP3, HMGCL, FLRT3, PLOD2, RALBP1,
ELFN1, PHYH, BEND7, DENND5A, TACO1, DHRS4, FLVCR1-DT, BCHE, LOC644662, TXNRD3, DNER, C3orf62, GREB1, PIP5K1B, SUGT1P3, C2orf72, JAK1, DUSP22, GYPE, CYP20A1, COL1A2, ADGRA1, CTHRC1, PTPRM, SPATS2L,
PRXL2C, GPR107, KIF6, SPON1, MATN2, LRRN1, OGFRL1, SPAG16, ARHGAP22, HPCAL1, NPHP1, HLA-DPB1, HHAT, GIMAP4, CUX1, BTN2A2, MTARC2, GYS1, CRABP2, CABCOCO1, FGF2, CCDC160, NR2F6, ASB1, PARP8,
PCCA, ALDH2, SLC38A3, LOC100130691, ANGPTL4, ZFAND4, CPAMD8, ZBTB8B, KCTD8, TTC38, AHSP, MAP3K5, ALDH9A1, FOXN3-AS1, ANXA6, AMFR, RPS26, LAMB3, PBXIP1, TSPAN15, NKAPP1, CTSL, RASSF4, SGSH, RSRC1,
RCN1, LMO1, C1orf122, IL17RA, CITED4, PRY2, FBXW8, GCNT2, EPCIP, TMEM174, MOCS1, FGF14-AS2, TMEM243, RGS16, RANGRF, DUT, PGRMC1, KIF17, CPNE8, WDR83OS, REPS2, GBP4, MTHFS, CATSPER2P1, SLC25A13,
IL17C, CERS1, NEIL2, ANXA4, MKKS, CYS1, CYREN, ANK1, CHMP4B, YES1, PLK4, ZNF840P, ARID5B, STN1, ANKRD20A9P, FANK1, AFG1L, NCF2, SIN3B, LOC649294, MIR99AHG, KLRC3, FNBP1, SLC22A10, CITED1,
TBC1D5, ETFA, LOC124685, DNAJC21, CDH4, HHIP-AS1, FANCC, CD63, DHX32, MYOF, HTRA3, PLEKHA4, SPC25, HSPA5, ZCCHC2, PTTG1IP, LOC646626, FAM86C1P, ALDH5A1, APLP2, CYB5R2, HMGN3, DXO, CCL27, CHKA,
DDAH1, NRIP3, MTUS1, SRPX, MAPK1, C1QTNF6, SLC26A11, ARHGEF26, VEGFC, ACTR8, FKBP10, PPIC, SUGT1P4-STRA6LP-CCDC180, TP53I3, GNA14, WASF2, SLC44A3, CRYAA, NDUFAF8, DENND2B, FKBP9, PRDM16, ST8SIA4, TAF1, ZNF876P,
FYRD1, SPATA13, NFE2, GSG1, MID1IP1, SDHCP2, ANO5, SMAGP, PYGL, EIF3J-DT, ARMCX3, NUCLEOLIN, BMP8A, FAM86B3P, E2F4, ALDH6A1, TMEM100, STX4, DCAF5, THAP7-AS1, SNX24, AFAP1L1, MAP3K6, EYA2, TCEAL6,
DEPP1, ASAP3, TFCP2, SOWAHD, MDK, FAXDC2, CNMD, WFIKKN2, SYCE1L, TGM5, DCBLD1, MFSD1, ZYX, S100PBP, HBM, C1R, IFI44L

Gene set: inner CP in primary visual cortex
